Organism: Mus musculus
Source: Enrichr library Allen Brain Atlas
Set type: genes expressed above or below the brain average in a brain structure
Resource: http://www.brain-map.org/

Up-regulated or higher (301):
Zfp57, Rbpms2, Fbxo10, Sec24d, Tmigd1, Socs3, Srp72, Pax6, Nmnat2, Cert1, Prmt2, Oprl1, Ints8, C5ORF51, FAM127C, Prepl, Maob, Rac3, Rcn2, Ltbp3, Dync2h1, Pygb, Cfap100, Rpp25, Cr1l,
Sox11, Poc1b, C9ORF116, Rpl27a, Il4i1, Stard10, Or52b4, Th, Ankrd23, Cdhr2, Heatr1, Dnajc27, Rabl2, Pkd1l2, Slc25a18, Ifitm3, Magee1, Ralyl, C17ORF80, Epha8, Cib2, Fermt3, Epas1, Hlf, Gzmk, Atp5mc3,
Auh, Rtp1, Chst7, Pnliprp1, Plekhb2, Vash1, Tcf7l2, Hsd17b6, Nefh, Krt71, Epha1, Olig1, Cd83, Nsun4, Eif3i, Marcksl1, Larp7, Zcchc12, Notch4, Fads1, Ankrd52, Ywhaq, Adamts16, Cd74, Lsm10,
Mrpl4, Ngb, Frmd4a, Ckap2, Ate1, Zbbx, Ubap2, Cyc1, Hyou1, Rgs10, Carmil3, Dnai3, Gch1, Sfn, Slc6a11, Pltp, Shc3, Pdia4, Sdhc, Pdcd1lg2, Kntc1, Fzd9, Atl3, Vapb, Hexd,
Idh1, CYP2C18, Zfp521, Tafa5, Dkk4, TUBA3E, Fggy, C22ORF23, St8sia2, Dpysl5, Grin2d, Klhdc10, Npr1, Slitrk6, Scgn, Dpy19l2, Pax3, Arhgap30, Camsap3, Ang, Tnnt2, Enkur, Adss1, Nkrf, Spin4,
Cysltr2, Nap1l5, As3mt, Cd69, Kcnd3, Axin2, Cbln4, Asl, Akr1b1, Fem1b, Baiap3, Gys2, Cacna2d2, ZNF773, Kcnk7, Odad3, Ppm1n, Msx1, Cul4b, Mrpl18, Ush2a, Tsr2, Arid3b, Eef1g, Slc5a9,
Tm4sf1, Rfx7, C20ORF96, Cdhr4, Comtd1, Hdac6, Caskin1, Lancl3, Pdcl3, Rfx6, Rnf152, Fam120b, Wwp2, Rln3, Gpr171, Psmb4, Septin3, Snap47, Esrrg, Tmed6, Ntn3, Trim8, Ascl1, Arhgef15, Trmt2b,
Nenf, Ip6k1, Nap1l3, Ube2j1, Arrb1, Ctnna3, Tppp3, Gdpd2, Vwa3a, Or2b11, Stx7, Inpp5f, Gprc5c, Rassf8, Lrrc24, B3gat3, Ppt2, Cyth2, Pkd2l2, Neurl3, Drc3, Foxj1, Gtf3a, Nova1, Ptafr,
Tnc, Pptc7, Ccdc78, Ece2, Phlpp2, Tmx2, Armcx1, Or10q1, Osbpl1a, Cstf2, Elp3, Hdac3, Usp9x, Fxr2, Tubgcp3, Ccndbp1, Tbkbp1, Agxt2, LOC81691, Lefty2, Fam149a, Odad2, Arhgap19, Adgrv1, Snx6,
Inhba, Rpl13, Spata18, Glra3, Armc3, Pdxk, C17ORF98, Cmtm7, Hdac11, Dkk2, Rasl11a, Pum1, Sqle, Tnfsf13, Krt32, Hspbp1, Crebzf, Pde6c, Bpnt2, Ascc1, Exosc10, Ppp1r3d, Tekt4, Ptchd1, Nadk,
Zfp879, Tph1, Gnrhr, Nme5, Ankrd55, KIAA1024L, Pgrmc2, C1ORF189, Ttc34, Rnaseh2b, Lpin1, Nrip2, Cib3, Pnoc, Amtn, Hmx3, Stard9, Nhlh2, Tmem41b, Gimap1-gimap5, Bbs4, Rgma, Fbxo25, Npas1, Ccr8,
ZNF91, Tm4sf20, Dipk1c, Cachd1, Gad2, Arl10, Galntl5, Padi4, Idua, Dgkq, Vps18, C4ORF17, Aida, Dpysl2, Tspan10, Colgalt1, Tbcd, Oprm1, Ikzf4, Crb2, Aldoc, Rwdd3, Sri, Emb, Nipal3

Down-regulated or lower (300):
Abcd2, Acap1, Acer1, Actrt2, Ada, Adamts15, Adra2a, Akap3, Alox12b, Ankle1, Ankrd40, Ano9, Arid3a, Arpp19, Asf1b, Aspg, Atp2c2, Atp5mc1, B3galt4, B4galt2, Babam2, Bcl2l10, Bhlha15, Borcs8, Brms1,
Brs3, Btg3, C10ORF10, C10ORF82, C12ORF56, C16ORF78, C16ORF86, C1ORF106, C1ORF35, C1ORF68, C1qa, C1rl, C3ORF58, C5ORF47, C7ORF34, C8ORF33, Cabp2, Cpb1, Ccdc154, CCDC169-SOHLH2, Ccdc42, Cd4, Cd40lg, Cd70, Cdkal1,
Cdkn2aip, Cela2a, Cenpe, Cep152, Cfap70, Cldn4, Clec4n, Clip1, Cnksr2, Coro1a, Cplx4, Crem, Cry1, Csf2ra, Csrp2, Csta1, Cxcr3, CXORF57, Cyp2u1, CYP3A7, CYP4A11, CYP4A22, Ddn, Ddx46, Depdc1a,
Dhrs9, Dhx29, Diaph3, Dio3, Dmp1, Dnali1, Dock5, Dpp7, Dpt, Dse, Duoxa2, Dvl2, Eif2ak1, Elovl3, Enpep, Eya2, Faim, Fam124b, Fam151b, Fam162b, Fbln5, Fbn1, Fbxl20, Fbxl8, Fkbp14,
Fmn1, Foxr1, Ganc, Gata4, Gata6, Gcgr, Ggh, Ggt6, Gmds, Gpatch2, Gpatch8, Gpn2, Gpr34, Hdac10, Hhat, HLA-A, Hoga1, Hp, Hpse, Hspb2, Hycc2, Iapp, Ifna4, Ifng, Il10ra,
Il17rd, Ino80c, Irak4, Itgal, Itih1, Itih4, Itprip, Jmjd4, Kif11, Kif12, Kif16b, Kng1, Lars2, Lefty1, Lgr4, Lipi, Lipm, LOC646862, Lpin3, Lrrc26, Lrrc58, Lyg1, Magee2, Map3k1, Marchf10,
Mark2, Marveld3, Med22, Megf10, Mettl14, Mindy2, Mlec, MMP23B, Mrpl52, Ms4a5, Mst1r, Mthfd1l, Mtmr2, Muc13, Myl1, Myl2, Nmi, Mzt1, Nckap1l, Nhej1, Nlrx1, Nol8, Npl, Nup50, Oas2,
Oas3, Oc90, Ocm, Ocstamp, Ogg1, Or4k1, Or51f2, Or5i1, OR7C2, Otor, Pals2, Pcdhac1, Pck2, Pcp2, Pde6h, Pfn4, Pla2g10, Pla2g2c, Pla2g2d, Pla2g4d, Pld1, Plscr1, Pof1b, Pofut1, Pold3,
Polr2g, Pou2f3, Ppp1r14b, Prkag3, Procr, Prpf4b, Prss22, Prss36, Psca, Psmd10, Qpct, Rapgef3, Rasl12, Rassf7, Rbm28, Rdh14, Rem2, Rfc2, Rmnd5b, Rpgrip1l, Rpl37, Rundc1, S100a14, Samd8, Scmh1,
Scn9a, Sf3b3, Sf3b5, Sh2d6, Sh3bgrl, Shisa2, Slc25a45, Slc28a1, Slc35f4, Slc44a1, Slfnl1, Smyd1, Snrpb2, Snx7, Sox6, Spata19, Spata21, Spem1, Sptlc3, Stard6, Stard8, Stil, Stx19, Sult2b1, Synrg,
Tac1, Taok3, Tap1, TAS2R4, Tbc1d25, Tbx4, Tcaf2, Tdrd3, Terb1, Tesk2, Tgm1, Tgm5, Thg1l, Thrsp, Tmbim4, Tmco5a, Tmem143, Tmem150b, Tmem218, Tnfaip8l2, Tnni3k, Tomm40, Tpk1, Tprkb, Tpx2,
Treh, Trh, Trim54, Trim55, Trpm8, Tspan31, Tstd1, Tufm, Ube2d2a, Ube2l6, Uck2, Ugt1a1, Vsx1, Wdr64, Wdr76, Xylb, Yod1, Zbtb39, Zc3hc1, Zdhhc11, Zfp583, Zfp770, Zmynd10, ZNF35, Zscan10

Gene set: PcPV part of the periaqueductal gray
